# NAT9

Organism: Homo sapiens
Source: Harmonizome dataset Pathway Commons Protein-Protein Interactions
Set type: interacting protein
Association: protein-protein associations from low-throughput or high-throughput protein-protein interaction data
Measurement: association by data aggregation

N-acetyltransferase 9 (GCN5-related, putative).  (NCBI Entrez Gene Database, 26151)

Genes (12):
- CEP126 (centrosomal protein 126)
- CRMP1 (collapsin response mediator protein 1)
- EEF1E1 (eukaryotic translation elongation factor 1 epsilon 1)
- ENO2 (enolase 2)
- ERG28 (ergosterol biosynthesis 28 homolog)
- GSK3B (glycogen synthase kinase 3 beta)
- LUC7L2 (LUC7 like 2, pre-mRNA splicing factor)
- MAPK6 (mitogen-activated protein kinase 6)
- NRF1 (nuclear respiratory factor 1)
- NUDT18 (nudix hydrolase 18)
- SMAD1 (SMAD family member 1)
- UBC (ubiquitin C)

Link: http://www.ncbi.nlm.nih.gov/gene/26151
